Organism: Homo sapiens
Source: ChEA3, ARCHS4 co-expression library
Content: the 300 genes whose expression follows the factor's most closely across public RNA-seq samples

Co-expressed genes (300):
FAM221A, SIGLEC8, ZNF713, PEX26, TCF23, ZNF793, ZBTB8B, AP4S1, ZNF556, CA5A, HCAR1, ZNF674, TSLIG3C, IZUMO2, TRIM73, ZNF850, ZBTB8A, ATXN7L3, SSX11P, NPFFR1, ZNF774, ISY1-RAB43, OR7D2, U2AF2, GEMIN6,
UPF1, ZNF506, GLB1L3, MOGAT3, KIR3DX1, TMEM266, ZNF665, NFE2L1, ZNF891, PPP5D1P, TLCD2, PKD1L2, ZNF716, APH1A, ZNF554, MOGS, NUCB1, RAB35, GANAB, MINK1, PSPN, PTGES3L, ATP1A4, KIF6, WDR1,
P2RX5-TAX1BP3, MPV17L, BCAS4, CAPNS1, PPP1R9B, FAM120A, CHMP4B, SZRD1, BLTP2, MYH9, SLC35E3, INPPL1, MCF2L2, SPATA6L, GNB1, GTF2IRD2, OLA1P3, TAOK2, ZNF8, IGHD1-1, IGHD1-14, IGHD1-20, IGHD1-26, IGHD1-7, IGHD1OR15-1A,
IGHD1OR15-1B, IGHD2-21, IGHD4-11, IGHD4-17, IGHD4-23, IGHD4-4, IGHD4OR15-4A, IGHD4OR15-4B, IGHD5-12, IGHD5-18, IGHD5-24, IGHD5-5, IGHD5OR15-5A, IGHD5OR15-5B, IGHD6-13, IGHD6-19, IGHD6-25, IGHD6-6, IGHD7-27, IGHVIII-22-2, TRBD1, TRDD1, TRDD2, TRDD3, NMTRS-TGA3-1,
TRIM60P10Y, C5AR2, ELOCP4, BAG6, IGHD3OR15-3A, IGHD3OR15-3B, TSPY21P, UNGP1, ELOCP13, LRRC57, KRTAP5-14P, PPP6R1, OR7H1P, CHMP1AP1, MTND3P3, YWHAEP2, ACBD7, PBX2, NMNAT1, ADGRD2, TLN1, TMEM192, TSPY16P, CCDC122, NANOG,
ZNF431, SLC26A8, FOXL2NB, IGHD2OR15-2A, IGHD2OR15-2B, PCDHGA6, AKT1, NELFB, SH2D3A, PRRC2A, CATSPERG, PRKCSH, ZNF785, LINC02210, RNFT2, MORN3, PCDHB1, LHFPL5, LASP1, ELOCP9, NACC1, CYP27C1, ZNF70, HDLBP, PCDHA4,
CDY8P, FAM227A, FLII, HDGF, NUGGC, SDF4, ARF3, NOP9, PRR19, MRPS17P1, SH3BP5L, SEC61A1, ZDHHC5, ZNF382, SLC52A1, ZBTB3, DNAJC5, KCTD19, PRPF19, POLN, TRAF7, TRIM72, MGAT4C, PTGR2, FBXO48,
MTND3P20, CEACAM22P, RBM22P2, COX18, CENPB, RHBG, F2RL3, ELOCP33, RPAIN, LAMP1, ZNF99, TAF8, PLEKHD1, SPIRE2, CCNB3P1, CATIP, TERB1, PAAF1, TMEM105, SBF1, MTFMT, HNRNPL, RPS6KA5, TMEM213, CHAF1B,
CDC42BPB, PABIR3, PCDHA9, SKA1, ANXA6, PRKACA, HYKK, KDM5C, RAB1B, SEPTIN9, GRINA, GNB2, TPTE2P2, DMC1, TCEANC2, ARHGEF2, TMEM259, XPNPEP3, FAM168B, CHPF2, LRRC59, PDCD6IPP2, DAND5, EIF4G1, SNRNP70,
GTF2IP7, MGAT4B, SLC36A2, P4HB, PDE11A, IGKV2D-36, PCBD2, PNPLA6, ZNF829, OPRD1, YKT6, PTPA, CTDNEP1, GALR1, IFT22, ZNF383, AS3MT, ZNF320, PDZD7, ASB18, PLEKHM2, FBRS, MFN2, ZNF844, ZNF626,
ELOCP10, ELOCP34, USHBP1, HNRNPUL2-BSCL2, SMG5, CABP4, SCAF1, LYRM4, INTS1, CIC, LRRD1, CFAP92, LRRC36, ZNF273, ERF, TFE3, BNIP3P37, SCLY, HINFP, ACTG1P9, ACTR2, EHBP1L1, TRAPPC2, ZNF490, HNRNPUL2,
HNRNPUL1, SKI, TSPAN10, CSNK1G2, DVL1, RPS6P20, POU5F2, HERC2P8, ZNF969P, CNKSR3, HERC2P5, MSN, NOS1, ZIM3, AMD1P4, PPP3R1, PLXNB2, PDE4C, USP5, MTO1, ZKSCAN3, METTL2B, TLE5, IDO2, RAB5C

Transcription factor: ZNF620 (zinc finger protein 620)
